# metanephros (part 12 of 13)

Organism: Mus musculus
Source: Alliance of Genome Resources curated wild-type expression
Aspect: anatomical structure
Further genes annotated only to more specific terms: 915

Genes expressed here, continued:
- Snx27: (TS28, knock-in reporter) PMID:24194600
- Snx3: (TS23, RNA in situ) PMID:23416069; (TS28, knock-in reporter) PMID:24194600
- Soat1: (TS22, RNA in situ) PMID:14681479
- Sobp: (TS28, RT-PCR) PMID:18579736
- Socs1: (TS28, knock-in reporter) PMID:24194600
- Socs3: (TS28, northern) PMID:9032278
- Socs7 (suppressor of cytokine signaling 7): (TS28, northern) PMID:15494444
- Sod1: (TS23, northern) PMID:8165054; (TS26, northern) PMID:8165054; 10 more
- Sod2: (TS28, western) PMID:34880332; (TS22, RNA in situ) PMID:14681479
- Sod3: (TS22, RNA in situ) PMID:21156216; (TS25, RNA in situ) PMID:21156216
- Sohlh2: (TS28, RT-PCR) PMID:22805237
- Son: (TS28, RT-PCR) PMID:12466854; (TS28, northern) PMID:9185665; 2 more
- Sorbs1: (TS23, RNA in situ) PMID:21267068
- Sorbs2: (TS23, RNA in situ) PMID:21267068; (TS28, knock-in reporter) PMID:24194600
- Sorcs1: (TS26, RNA in situ) PMID:18315530
- Sorcs3: (TS28, northern) PMID:24715575
- Sord: (TS28, RNA in situ); (TS23, RNA in situ)
- Sorl1: (TS26, RNA in situ); (TS28, northern) PMID:9726247; 4 more
- Sort1: (TS26, RNA in situ); (TS28, knock-in reporter) PMID:24194600; 1 more
- Sos1: (TS28, northern) PMID:1631150
- Sos2: (TS28, northern) PMID:1631150
- Sostdc1: (TS28, RT-PCR) PMID:12617826; (TS28, RT-PCR) PMID:17943079; 16 more
- Sox1: (TS28, RT-PCR) PMID:16565260; (TS26, RT-PCR) PMID:16565260; 1 more
- Sox10: (TS21, RNA in situ) PMID:41155247; (TS20, RNA in situ) PMID:41155247
- Sox11: (TS22, RT-PCR) PMID:23559562; (TS22, RNA in situ) PMID:14681479; 12 more
- Sox12: (TS26, RT-PCR) PMID:23559562; (TS28, RNA in situ) PMID:23559562; 5 more
- Sox13: (TS28, northern) PMID:9524265
- Sox14: (TS28, RT-PCR)
- Sox15 (SRY (sex determining region Y)-box 15): (TS28, RT-PCR)
- Sox17: (TS21, RNA in situ)
- Sox18: (TS23, RNA in situ); (TS28, knock-in reporter) PMID:24194600
- Sox2: (TS28, RT-PCR); (TS28, RT-PCR) PMID:19767420
- Sox2ot (SOX2 overlapping transcript (non-protein coding)): (TS28, RT-PCR) PMID:19767420
- Sox30: (TS21, RT-PCR) PMID:10359848
- Sox4: (TS22, RNA in situ) PMID:14681479; (TS20, RT-PCR) PMID:23559562; 8 more
- Sox4os: (TS28, RT-PCR) PMID:26802803
- Sox5: (TS22, RNA in situ) PMID:14681479; (TS27, northern) PMID:9755172
- Sox6: (TS28, northern) PMID:10760285; (TS28, RT-PCR); 3 more
- Sox7: (TS23, RNA in situ); (TS28, RT-PCR)
- Sox8: (TS22, knock-in reporter) PMID:11564878; (TS24, knock-in reporter) PMID:11564878; 2 more
- Sox9 (SRY (sex determining region Y)-box 9): (TS20, RNA in situ) PMID:9119111; (TS22, RNA in situ) PMID:14681479; 6 more
- Sp4: (TS28, northern) PMID:8660867; (TS20, RNA in situ) PMID:8660867
- Sp5: (TS28, knock-in reporter) PMID:24194600; (TS22, RNA in situ) PMID:22432025
- Spa17: (TS28, RT-PCR) PMID:11415432; (TS28, western) PMID:11415432
- Spag17 (sperm associated antigen 17): (TS28, knock-in reporter) PMID:24194600
- Spag4: (TS28, knock-in reporter) PMID:24194600
- Spag5: (TS20, RNA in situ) PMID:23351521; (TS22, RNA in situ) PMID:23351521; 2 more
- Sparc: (TS23, RNA in situ); (TS20, RNA in situ); 5 more
- Sparcl1: (TS28, northern) PMID:10611244
- Spast: (TS22, RNA in situ) PMID:14681479; (TS28, knock-in reporter) PMID:24194600
- Spata2: (TS28, knock-in reporter) PMID:24194600
- Spata24: (TS28, northern) PMID:19515240; (TS27, western) PMID:19515240
- Spata6: (TS28, knock-in reporter) PMID:24194600
- Spatc1l: (TS22, RNA in situ) PMID:12466854
- Spcs2: (TS22, RNA in situ) PMID:14681479
- Spef1: (TS28, knock-in reporter) PMID:24194600
- Sphk1: (TS28, northern) PMID:10751414
- Sphk2: (TS22, RNA in situ) PMID:14681479; (TS28, northern) PMID:10751414
- Spi1: (TS28, knock-in reporter) PMID:24194600; (TS22, RNA in situ) PMID:14681479; 1 more
- Spin1: (TS28, knock-in reporter) PMID:24194600
- Spink1: (TS21, RNA in situ) PMID:18386042; (TS25, RNA in situ) PMID:18386042; 2 more
- Spink8: (TS28, RT-PCR) PMID:19164599
- Spint1 (serine protease inhibitor, Kunitz type 1): (TS28, RT-PCR) PMID:20152175
- Spint2: (TS20, RNA in situ); (TS23, RNA in situ) PMID:21267068; 1 more
- Spire1: (TS28, northern) PMID:20723621
- Spire2: (TS28, northern) PMID:20723621
- Spmap2: (TS28, knock-in reporter) PMID:24194600
- Spo11 (SPO11 initiator of meiotic double stranded breaks): (TS28, RT-PCR) PMID:10534401
- Spop: (TS26, western) PMID:20811152
- Spp1: (TS24, northern) PMID:3339096; (TS25, immunohistochemistry) PMID:33737325; 7 more
- Spp2: (TS25, RNA in situ) PMID:33737325; (TS27, RNA in situ) PMID:33737325; 3 more
- Spred1: (TS23, RNA in situ) PMID:28705898
- Spred2: (TS23, RNA in situ) PMID:28705898; (TS21, knock-in reporter) PMID:20882678; 1 more
- Sprr1b: (TS28, knock-in reporter) PMID:24194600
- Sprr3: (TS28, knock-in reporter) PMID:24194600
- Spry1: (TS21, western) PMID:31300484; (TS22, RNA in situ) PMID:22432025; 7 more
- Spry2: (TS28, northern) PMID:10498682; (TS28, northern) PMID:10074434; 5 more
- Spry4 (sprouty RTK signaling antagonist 4): (TS21, knock-in reporter) PMID:29964027; (TS20, RNA in situ) PMID:11731251; 4 more
- Sptbn2: (TS28, knock-in reporter) PMID:24194600
- Sptbn4: (TS28, western) PMID:11294830
- Sptlc2: (TS22, RNA in situ) PMID:14681479
- Sptssa: (TS28, knock-in reporter) PMID:24194600
- Sptssb: (TS28, knock-in reporter) PMID:24194600
- Sqle: (TS28, RT-PCR)
- Sqstm1: (TS28, RT-PCR)
- Src: (TS21, RT-PCR) PMID:23616926; (TS19, RT-PCR) PMID:23616926; 2 more
- Srcin1: (TS28, knock-in reporter) PMID:24194600
- Srd5a3: (TS28, knock-in reporter) PMID:24194600
- Srebf1: (TS22, RNA in situ) PMID:14681479
- Srf: (TS23, RNA in situ) PMID:21267068; (TS28, northern) PMID:9218459
- Srgap1: (TS28, northern) PMID:11672528
- Srgap2: (TS28, northern) PMID:11672528
- Srgap3: (TS22, RNA in situ) PMID:14681479
- Srm (spermidine synthase): (TS22, RNA in situ) PMID:14681479
- Srp9: (TS28, knock-in reporter) PMID:24194600
- Srpk1 (serine/arginine-rich protein specific kinase 1): (TS22, RNA in situ) PMID:14681479
- Srprb: (TS28, knock-in reporter) PMID:24194600
- Srrd: (TS20, RNA in situ)
- Srrm1: (TS20, RNA in situ)
- Srrt: (TS28, RT-PCR) PMID:18086880; (TS28, northern) PMID:18086880
- Srsf1: (TS28, immunohistochemistry) PMID:22718948
- Srsf11: (TS28, knock-in reporter) PMID:24194600
- Srsf2: (TS28, northern) PMID:11101696
- Ssb: (TS28, northern) PMID:16449655
- Ssbp2 (single-stranded DNA binding protein 2): (TS28, knock-in reporter) PMID:24194600
- Ssc5d: (TS28, RT-PCR) PMID:21217009
- Ssh1: (TS28, northern) PMID:14531860
- Ssh2: (TS28, northern) PMID:14531860
- Ssh3: (TS28, northern) PMID:14531860
- Ssr1: (TS20, RNA in situ)
- Sst: (TS22, immunohistochemistry) PMID:15496149; (TS24, RT-PCR) PMID:15496149; 6 more
- Sstr1: (TS28, RT-PCR)
- Sstr3: (TS28, RT-PCR)
- Sstr4: (TS28, RT-PCR)
- St14 (suppression of tumorigenicity 14 (colon carcinoma)): (TS23, RNA in situ) PMID:21267068; (TS28, RT-PCR) PMID:20152175; 1 more
- St3gal1: (TS28, RT-PCR) PMID:10381338; (TS27, northern) PMID:9184827; 2 more
- St3gal2 (ST3 beta-galactoside alpha-2,3-sialyltransferase 2): (TS28, RT-PCR) PMID:10381338; (TS28, northern) PMID:9184827; 1 more
- St3gal3: (TS28, RT-PCR) PMID:10381338; (TS27, northern) PMID:9184827; 1 more
- St3gal4: (TS27, northern) PMID:9184827; (TS28, RT-PCR) PMID:10381338; 2 more
- St3gal5: (TS18, RNA in situ) PMID:11059835; (TS23, RNA in situ) PMID:11059835
- St6gal1: (TS22, RNA in situ) PMID:14681479; (TS28, RT-PCR) PMID:10381338; 1 more
- St6galnac2: (TS28, RT-PCR) PMID:10381338
- St6galnac3: (TS28, RT-PCR) PMID:10381338; (TS28, RT-PCR) PMID:10207017
- St6galnac4: (TS22, RNA in situ) PMID:14681479; (TS28, RT-PCR) PMID:10381338; 1 more
- St6galnac5: (TS22, RNA in situ) PMID:14681479
- St7l: (TS28, RT-PCR) PMID:12060862
- St8sia1: (TS22, RNA in situ) PMID:14681479; (TS28, RT-PCR) PMID:10381338; 1 more
- St8sia2: (TS20, RNA in situ) PMID:9499389
- St8sia4: (TS20, RNA in situ) PMID:9499389
- Stac: (TS28, RT-PCR) PMID:23818578
- Stac2: (TS26, RNA in situ)
- Stag1: (TS25, immunohistochemistry) PMID:22415368; (TS22, RNA in situ) PMID:14681479
- Stag2: (TS25, immunohistochemistry) PMID:22415368
- Stag3 (STAG3 cohesin complex component): (TS28, knock-in reporter) PMID:24194600
- Stam2: (TS25, knock-in reporter) PMID:22143071; (TS26, knock-in reporter) PMID:22143071; 2 more
- Stambp: (TS28, knock-in reporter) PMID:24194600
- Stard10: (TS28, knock-in reporter) PMID:24194600
- Stard4: (TS23, RNA in situ) PMID:21386911; (TS23, RNA in situ)
- Stard5: (TS28, northern) PMID:11247670
- Stat1: (TS28, RT-PCR)
- Stat3: (TS28, RT-PCR)
- Stat5a: (TS28, RT-PCR)
- Stat5b: (TS28, RT-PCR)
- Stc1: (TS28, northern) PMID:9027337; (TS28, northern) PMID:11897801; 8 more
- Stc2: (TS23, RNA in situ)
- Steap2: (TS28, knock-in reporter) PMID:24194600; (TS26, RNA in situ)
- Stil (Scl/Tal1 interrupting locus): (TS22, RNA in situ) PMID:14681479
- Stim1: (TS21, RT-PCR) PMID:9680387; (TS28, RT-PCR) PMID:27399837
- Stim2: (TS28, knock-in reporter) PMID:24194600
- Stimate: (TS28, RT-PCR) PMID:27399837
- Stip1: (TS28, western) PMID:19760599; (TS22, immunohistochemistry) PMID:19760599; 5 more
- Stk10: (TS21, RNA in situ) PMID:8956278; (TS23, RNA in situ) PMID:21267068
- Stk11: (TS23, RNA in situ) PMID:10381580
- Stk16: (TS28, knock-in reporter) PMID:24194600; (TS28, northern) PMID:9712705; 2 more
- Stk25 (serine/threonine kinase 25 (yeast)): (TS22, RNA in situ) PMID:14681479
- Stk32c: (TS28, knock-in reporter) PMID:24194600
- Stk36: (TS28, northern) PMID:18600476
- Stk38: (TS28, knock-in reporter) PMID:24194600; (TS22, RNA in situ) PMID:14681479
- Stk39: (TS28, RT-PCR) PMID:21907141; (TS28, western) PMID:21907141
- Stk40 (serine/threonine kinase 40): (TS26, western) PMID:27899448
- Stmn1: (TS23, RNA in situ) PMID:28705898
- Stox2: (TS28, knock-in reporter) PMID:24194600
- Stra6: (TS23, RNA in situ) PMID:21267068; (TS23, RNA in situ) PMID:28705898; 1 more
- Stra6l: (TS28, knock-in reporter) PMID:24194600
- Strap: (TS28, northern) PMID:9856985
- Strbp: (TS23, RNA in situ) PMID:21267068
- Strn3: (TS28, knock-in reporter) PMID:24194600
- Strn4: (TS28, knock-in reporter) PMID:24194600
- Stx16: (TS28, knock-in reporter) PMID:24194600
- Stx18: (TS28, knock-in reporter) PMID:24194600
- Stx19: (TS28, knock-in reporter) PMID:24194600; (TS28, western) PMID:16420529
- Stx1a (syntaxin 1A (brain)): (TS25, RNA in situ) PMID:10469351
- Stx2: (TS25, western) PMID:1581962; (TS28, knock-in reporter) PMID:24194600
- Stx3: (TS18, RT-PCR) PMID:10535319; (TS21, RT-PCR) PMID:10535319; 10 more
- Stxbp1: (TS28, knock-in reporter) PMID:24194600
- Stxbp2: (TS25, RT-PCR) PMID:10535319; (TS18, RT-PCR) PMID:10535319; 8 more
- Stxbp5l: (TS28, knock-in reporter) PMID:24194600
- Sucla2: (TS22, RNA in situ) PMID:17626619; (TS22, RNA in situ) PMID:14681479
- Suclg1: (TS22, RNA in situ) PMID:14681479; (TS22, RNA in situ) PMID:17626619
- Suclg2: (TS22, RNA in situ) PMID:17626619; (TS22, RNA in situ) PMID:14681479; 1 more
- Suco: (TS28, northern) PMID:20440000
- Sufu: (TS28, western) PMID:14611647; (TS26, western) PMID:40247090; 2 more
- Sugt1: (TS28, knock-in reporter) PMID:24194600
- Sulf1: (TS28, RT-PCR) PMID:17116694
- Sulf2: (TS28, RT-PCR) PMID:17116694
- Sult1d1 (sulfotransferase family 1D, member 1): (TS23, RNA in situ)
- Sult2b1: (TS22, RNA in situ) PMID:14681479
- Sumf1: (TS28, knock-in reporter) PMID:24194600
- Sumo1: (TS28, knock-in reporter) PMID:24194600; (TS28, RT-PCR) PMID:24891386; 1 more
- Sumo2: (TS28, RT-PCR) PMID:24891386; (TS27, RT-PCR) PMID:24891386; 2 more
- Sumo3: (TS28, RT-PCR) PMID:24891386; (TS28, RT-PCR) PMID:12466854; 2 more
- Sun2: (TS28, knock-in reporter) PMID:24194600
- Supt16: (TS22, RNA in situ) PMID:14681479; (TS23, RNA in situ) PMID:21267068
- Supt4a: (TS28, northern) PMID:8786137
- Supt6: (TS28, northern) PMID:8786132
- Supv3l1: (TS28, knock-in reporter) PMID:19937380
- Susd2: (TS23, RNA in situ)
- Susd3: (TS23, RNA in situ)
- Susd6: (TS28, knock-in reporter) PMID:24194600
- Suv39h1: (TS22, RNA in situ) PMID:14681479; (TS28, northern) PMID:11094092
- Suv39h2: (TS22, RNA in situ) PMID:14681479; (TS28, northern) PMID:11094092
- Suz12: (TS22, RNA in situ) PMID:19535498; (TS22, knock-in reporter) PMID:19535498
- Sv2a: (TS22, RNA in situ) PMID:14681479
- Sv2b: (TS22, RNA in situ) PMID:14681479
- Svep1 (sushi, von Willebrand factor type A, EGF and pentraxin domain containing 1): (TS28, knock-in reporter) PMID:24194600
- Svopl: (TS26, RT-PCR) PMID:22432025; (TS20, RNA in situ); 4 more
- Syce1: (TS28, knock-in reporter) PMID:24194600
- Syce1l (synaptonemal complex central element protein 1 like): (TS28, knock-in reporter) PMID:24194600
- Sycp3: (TS22, RT-PCR) PMID:16850184; (TS28, knock-in reporter) PMID:24194600
- Syisl: (TS23, RNA in situ); (TS21, RNA in situ)
- Syn2: (TS21, RNA in situ)
- Syn3: (TS28, knock-in reporter) PMID:24194600
- Syncrip: (TS22, RNA in situ) PMID:14681479
- Syne1: (TS28, RT-PCR) PMID:22826121
- Syne2: (TS22, RNA in situ) PMID:14681479; (TS28, RT-PCR) PMID:22826121; 1 more
- Syne3: (TS28, knock-in reporter) PMID:24194600; (TS28, RT-PCR) PMID:22826121
- Syne4: (TS26, RNA in situ); (TS28, RT-PCR) PMID:22826121
- Syngr1: (TS28, RNA in situ) PMID:9760194; (TS28, northern) PMID:9760194
- Syngr2: (TS28, northern) PMID:9760194
- Synj1: (TS28, knock-in reporter) PMID:24194600; (TS28, RT-PCR) PMID:12466854
- Synj2: (TS28, RT-PCR) PMID:9442075
- Synm: (TS28, knock-in reporter) PMID:24194600
- Synpo: (TS28, RNA in situ); (TS28, immunohistochemistry) PMID:25993318; 4 more
- Synrg: (TS28, knock-in reporter) PMID:24194600
- Syt1: (TS22, RNA in situ) PMID:14681479
- Syt11 (synaptotagmin XI): (TS22, RNA in situ) PMID:14681479
- Syt13: (TS28, RT-PCR) PMID:11171101; (TS22, RNA in situ) PMID:14681479
- Syt15: (TS28, RT-PCR) PMID:12788067
- Syt17: (TS28, knock-in reporter) PMID:24194600
- Syt5: (TS22, RNA in situ) PMID:14681479
- Syt6: (TS22, RNA in situ) PMID:17953485; (TS22, RNA in situ) PMID:14681479
- Syt7: (TS22, RNA in situ) PMID:14681479
- Syt9: (TS28, RT-PCR) PMID:17431699; (TS21, RT-PCR) PMID:17431699
- Sytl1: (TS28, RT-PCR) PMID:11243866
- Sytl2: (TS28, RT-PCR) PMID:11243866; (TS28, RT-PCR) PMID:11327731
- Sytl3: (TS28, RT-PCR) PMID:11243866; (TS28, RT-PCR) PMID:11327731
- Szt2: (TS28, northern) PMID:19624305
- T: (TS20, RT-PCR) PMID:19998061; (TS19, RT-PCR) PMID:19998061
- Tab2: (TS28, northern) PMID:12556483; (TS28, northern) PMID:12433684; 1 more
- Tab3: (TS28, RT-PCR) PMID:17431699; (TS21, RT-PCR) PMID:17431699
- Tac1: (TS27, immunohistochemistry) PMID:16142452
- Tac2: (TS28, RT-PCR)
- Tac4: (TS28, RT-PCR) PMID:12383518
- Tacc1: (TS24, immunohistochemistry) PMID:16496324
- Tacc2 (transforming, acidic coiled-coil containing protein 2): (TS28, northern) PMID:11847113
- Tacc3: (TS21, RNA in situ) PMID:11025203
- Taco1: (TS23, RNA in situ) PMID:21267068
- Tada1: (TS28, knock-in reporter) PMID:24194600
- Taf10: (TS20, RNA in situ) PMID:12773572
- Taf15: (TS28, western) PMID:11422378
- Taf1d: (TS22, RNA in situ) PMID:14681479
- Taf6 (TATA-box binding protein associated factor 6): (TS28, knock-in reporter) PMID:24194600
- Taf8: (TS28, knock-in reporter) PMID:24194600
- Tafa1: (TS28, knock-in reporter) PMID:24194600
- Tagln: (TS28, RNase protection) PMID:8575061; (TS28, RT-PCR) PMID:16537907; 1 more
- Tagln2: (TS28, northern) PMID:12049783
- Tal1 (T cell acute lymphocytic leukemia 1): (TS22, immunohistochemistry) PMID:8118024; (TS21, immunohistochemistry) PMID:8118024; 1 more
- Taldo1: (TS22, RNA in situ) PMID:14681479
- Tanc1: (TS23, RNA in situ) PMID:21267068
- Tango2 (transport and golgi organization 2): (TS28, RT-PCR) PMID:14614146
- Tango6: (TS28, knock-in reporter) PMID:24194600
- Tank: (TS28, RT-PCR)
- Taok1: (TS23, RNA in situ) PMID:21267068
- Tapbp: (TS28, RT-PCR) PMID:15112104
- Tapt1: (TS28, RT-PCR) PMID:17151244
- Tardbp: (TS28, knock-in reporter) PMID:24194600; (TS28, western) PMID:20198480; 1 more
- Tars1: (TS22, RNA in situ) PMID:14681479
- Tars3: (TS22, RNA in situ) PMID:14681479
- Tas2r138 (taste receptor, type 2, member 138): (TS28, knock-in reporter) PMID:24194600
- Tatdn2: (TS28, knock-in reporter) PMID:24194600
- Tbata: (TS28, RT-PCR) PMID:11196687
- Tbc1d1: (TS28, knock-in reporter) PMID:24194600
- Tbc1d14: (TS26, RNA in situ)
- Tbc1d24: (TS28, RT-PCR) PMID:26668325
- Tbc1d4: (TS28, northern) PMID:11829485; (TS28, knock-in reporter) PMID:24194600
- Tbc1d8 (TBC1 domain family, member 8): (TS26, RNA in situ)
- Tbcb: (TS28, northern) PMID:17217416
- Tbce: (TS23, RNA in situ) PMID:21267068
- Tbck: (TS28, knock-in reporter) PMID:24194600
- Tbk1: (TS22, RNA in situ) PMID:14681479
- Tbkbp1: (TS28, knock-in reporter) PMID:24194600
- Tbp: (TS28, RT-PCR) PMID:19200403; (TS28, RT-PCR) PMID:16412700
- Tbpl1: (TS28, RT-PCR) PMID:16412700; (TS28, RNase protection) PMID:12471023
- Tbrg1 (transforming growth factor beta regulated gene 1): (TS28, northern) PMID:7654366
- Tbx1: (TS28, RT-PCR) PMID:14614146; (TS26, RT-PCR) PMID:20843830
- Tbx10: (TS28, RT-PCR) PMID:9545502; (TS28, northern) PMID:9545502
- Tbx18: (TS26, RT-PCR) PMID:20843830; (TS26, RNA in situ) PMID:23088431
- Tbx2: (TS28, northern) PMID:7920656; (TS20, RNA in situ) PMID:8853987; 1 more
- Tbx3 (T-box 3): (TS28, northern) PMID:7920656; (TS20, RNA in situ) PMID:8853987
- Tbx3os1: (TS28, RT-PCR) PMID:29716997; (TS24, RT-PCR) PMID:29716997; 1 more
- Tbxa2r: (TS28, RT-PCR)
- Tbxas1: (TS28, RT-PCR) PMID:12745259
- Tcaf2: (TS23, RNA in situ) PMID:21267068
- Tcaim (T cell activation inhibitor, mitochondrial): (TS28, knock-in reporter) PMID:24194600
- Tcea1: (TS28, RT-PCR) PMID:23169579; (TS28, northern) PMID:9685180
- Tcea2 (transcription elongation factor A (SII), 2): (TS28, RT-PCR) PMID:23169579
- Tcea3: (TS28, northern) PMID:9685180; (TS28, RT-PCR) PMID:23169579
- Tceal1: (TS21, RNA in situ) PMID:33100228
- Tceal3: (TS21, RNA in situ) PMID:33100228
- Tceal5: (TS21, RNA in situ) PMID:33100228
- Tceal8: (TS21, RNA in situ) PMID:33100228
- Tceal9: (TS21, RNA in situ) PMID:33100228
- Tcerg1: (TS28, northern) PMID:11003711
- Tcf12: (TS22, RNA in situ) PMID:14681479
- Tcf15: (TS20, RNA in situ) PMID:7597044
- Tcf19: (TS28, RT-PCR) PMID:23860123
- Tcf20: (TS28, northern) PMID:10849425
- Tcf21: (TS23, RNA in situ); (TS23, northern) PMID:9545526; 15 more
- Tcf25: (TS18, northern) PMID:12107429; (TS26, northern) PMID:12107429; 3 more
- Tcf3: (TS28, northern) PMID:12200424
- Tcf4 (transcription factor 4): (TS22, RNA in situ) PMID:14681479; (TS23, RNA in situ) PMID:21267068
- Tcf7: (TS22, RNA in situ) PMID:14681479; (TS23, RNA in situ) PMID:21267068; 2 more
- Tcf7l1: (TS22, RNA in situ) PMID:14681479; (TS23, RNA in situ) PMID:21267068
- Tcf7l2: (TS24, northern) PMID:9784592; (TS28, northern) PMID:9880534; 3 more
- Tcirg1: (TS28, western) PMID:11498539; (TS28, northern) PMID:10722719; 3 more
- Tcn2: (TS23, RNA in situ); (TS21, RNA in situ); 1 more
- Tcof1: (TS28, northern) PMID:9299440
- Tcp1: (TS20, RNA in situ); (TS20, RNA in situ) PMID:15339983
- Tcra: (TS28, RT-PCR) PMID:2052354
- Tdg (thymine DNA glycosylase): (TS26, RNA in situ) PMID:9794235; (TS22, RNA in situ) PMID:9794235
- Tdp2: (TS28, northern) PMID:10764746; (TS28, RT-PCR) PMID:19598121; 1 more
- Tdrd12 (tudor domain containing 12): (TS28, northern) PMID:12787504
- Tdrd5: (TS28, RNA in situ); (TS23, RNA in situ)
- Tead1: (TS24, RNA in situ) PMID:8702974; (TS28, northern) PMID:9169843; 1 more
- Tead2: (TS28, northern) PMID:9169843; (TS28, northern) PMID:11024178; 1 more
- Tead3: (TS23, RNA in situ) PMID:9671946; (TS28, northern) PMID:9169843; 2 more
- Tead4 (TEA domain family member 4): (TS28, northern) PMID:8631987; (TS28, northern) PMID:8920920; 2 more
- Tec: (TS28, RNase protection) PMID:10343129; (TS22, RNA in situ) PMID:9419413; 1 more
- Tecr: (TS22, RNA in situ) PMID:14681479
- Tek: (TS28, northern) PMID:1282811; (TS28, northern) PMID:8395828; 24 more
- Telo2: (TS28, RT-PCR) PMID:18160036
- Tenm1: (TS22, RNA in situ) PMID:14681479
- Tenm3: (TS22, RNA in situ) PMID:14681479; (TS23, RNA in situ) PMID:28705898
- Tent4a: (TS28, knock-in reporter) PMID:24194600
- Tent5a: (TS28, RT-PCR) PMID:26803617
- Terb1: (TS21, RNA in situ); (TS28, knock-in reporter) PMID:24194600
- Terf1 (telomeric repeat binding factor 1): (TS26, RT-PCR) PMID:28437249; (TS28, RT-PCR) PMID:28437249; 4 more
- Terf2: (TS22, immunohistochemistry) PMID:28437249; (TS22, RT-PCR) PMID:28437249; 8 more
- Terf2ip: (TS20, RT-PCR) PMID:28437249; (TS22, RT-PCR) PMID:28437249; 4 more
- Tert (telomerase reverse transcriptase): (TS27, RNase protection) PMID:9582020; (TS28, RNase protection) PMID:9582020; 1 more
- Tes: (TS23, RNA in situ)
- Tesc: (TS24, RT-PCR) PMID:19345287; (TS23, RNA in situ)
- Tesk2: (TS22, RNA in situ) PMID:14681479
- Tesmin: (TS22, RT-PCR) PMID:14648882; (TS28, RT-PCR) PMID:14648882
- Tet1 (tet methylcytosine dioxygenase 1): (TS28, RT-PCR) PMID:25582196; (TS28, RT-PCR) PMID:20639862
- Tet2: (TS28, RT-PCR) PMID:20639862
- Tet3 (tet methylcytosine dioxygenase 3): (TS28, RT-PCR) PMID:20639862
- Tex101: (TS28, knock-in reporter) PMID:24194600
- Tex2: (TS28, knock-in reporter) PMID:24194600
- Tex9: (TS28, northern) PMID:9388464
- Tfam: (TS28, western) PMID:9500544; (TS28, northern) PMID:9500544
- Tfap2a: (TS23, RNA in situ) PMID:7555706; (TS28, RNase protection) PMID:1989904; 2 more
- Tfap2b: (TS21, RNA in situ) PMID:7555706; (TS21, RNA in situ); 3 more
- Tfap4 (transcription factor AP4): (TS28, northern) PMID:16924111
- Tfb2m: (TS28, RT-PCR)
- Tfcp2: (TS28, RT-PCR) PMID:8157699; (TS28, western) PMID:8157699
- Tfcp2l1: (TS22, RT-PCR) PMID:22432025; (TS19, RT-PCR) PMID:22432025; 2 more
- Tfdp1: (TS26, RNA in situ) PMID:9376316; (TS22, RNA in situ) PMID:9000141; 5 more
- Tfdp2: (TS23, western) PMID:15282318; (TS28, northern) PMID:9000141
- Tfeb (transcription factor EB): (TS28, knock-in reporter) PMID:24194600; (TS28, northern) PMID:9806910
- Tfec: (TS28, knock-in reporter) PMID:24194600
- Tff2 (trefoil factor 2 (spasmolytic protein 1)): (TS28, RT-PCR) PMID:12466854
- Tff3: (TS28, RT-PCR) PMID:12466854
- Tfip11: (TS23, RNA in situ) PMID:21267068
- Tfpi: (TS28, northern) PMID:9974373
- Tfpi2: (TS28, northern) PMID:8945635
- Tgds (TDP-glucose 4,6-dehydratase): (TS22, RNA in situ) PMID:14681479
- Tgfa: (TS28, RT-PCR); (TS26, RT-PCR) PMID:20843830; 1 more
- Tgfb1: (TS22, immunohistochemistry) PMID:9724050; (TS20, RNA in situ) PMID:14656760; 17 more
- Tgfb1i1: (TS23, RNA in situ); (TS21, RNA in situ)
- Tgfb2: (TS20, immunohistochemistry) PMID:1955457; (TS20, RNA in situ); 5 more
- Tgfb3: (TS19, RT-PCR) PMID:15342483; (TS28, northern) PMID:2206556; 2 more
- Tgfbi: (TS23, RNA in situ) PMID:12963107; (TS23, RNA in situ); 7 more
- Tgfbr1: (TS21, immunohistochemistry) PMID:9879710; (TS20, immunohistochemistry) PMID:9879710; 9 more
- Tgfbr2: (TS23, immunohistochemistry) PMID:9879710; (TS24, immunohistochemistry) PMID:9879710; 9 more
- Tgfbr3: (TS19, RT-PCR) PMID:15342483
- Tgfbrap1: (TS28, western) PMID:20961651; (TS28, northern) PMID:20961651
- Tgif1: (TS23, RNA in situ) PMID:8901052; (TS26, RT-PCR) PMID:15749073; 3 more
- Tgif2: (TS28, RT-PCR) PMID:15749073; (TS27, RT-PCR) PMID:15749073; 5 more
- Tgm2: (TS28, RT-PCR) PMID:15857675; (TS22, RNA in situ) PMID:14681479
- Tgm3 (transglutaminase 3, E polypeptide): (TS28, knock-in reporter) PMID:24194600
- Tgm5: (TS21, RNA in situ); (TS23, RNA in situ)
- Tgs1: (TS24, immunohistochemistry) PMID:22982455
- Th: (TS27, immunohistochemistry) PMID:21389089; (TS28, immunohistochemistry) PMID:21389089; 2 more
- Tha1: (TS28, RT-PCR) PMID:15757516
- Thada: (TS28, knock-in reporter) PMID:24194600
- Thbd: (TS28, knock-in reporter) PMID:24194600
- Thbs1 (thrombospondin 1): (TS22, northern) PMID:1371115; (TS26, northern) PMID:1371115; 3 more
- Thbs2: (TS26, northern) PMID:1371115; (TS22, northern) PMID:1371115; 1 more
- Thbs4: (TS28, RT-PCR)
- Thra: (TS28, knock-in reporter) PMID:24194600
- Thsd1: (TS28, northern) PMID:16455951; (TS28, RT-PCR) PMID:16455951; 1 more
- Thsd4: (TS28, RT-PCR) PMID:19940141
- Thsd7a: (TS28, knock-in reporter) PMID:24194600
- Thy1: (TS23, RNA in situ) PMID:21267068; (TS28, RNA in situ)
- Tia1: (TS20, RNA in situ) PMID:8759725; (TS24, RNA in situ) PMID:8759725; 2 more
- Tiam1 (T cell lymphoma invasion and metastasis 1): (TS28, RT-PCR) PMID:12466854
- Tiam2: (TS28, northern) PMID:10364228
- Tie1: (TS19, RT-PCR) PMID:14517396; (TS27, RT-PCR) PMID:12554357; 18 more
- Timd2: (TS22, northern) PMID:17465005; (TS28, northern) PMID:17465005
- Timeless: (TS28, northern) PMID:9856465; (TS28, northern) PMID:9891984; 3 more
- Timm10b (translocase of inner mitochondrial membrane 10B): (TS28, knock-in reporter) PMID:24194600
- Timm22: (TS28, knock-in reporter) PMID:24194600
- Timm50 (translocase of inner mitochondrial membrane 50): (TS23, RNA in situ) PMID:21267068
- Timm9: (TS23, RNA in situ) PMID:21386911
- Timp1: (TS27, RT-PCR) PMID:11988080; (TS28, RT-PCR) PMID:11988080; 3 more
- Timp2: (TS27, northern) PMID:9648071; (TS27, northern) PMID:8743942; 12 more
- Timp3: (TS27, RT-PCR) PMID:11988080; (TS28, northern) PMID:9285822; 4 more
- Timp4: (TS28, RT-PCR) PMID:11988080; (TS27, RT-PCR) PMID:11988080
- Tinag (tubulointerstitial nephritis antigen): (TS27, northern) PMID:10500175; (TS21, immunohistochemistry) PMID:10500175; 2 more
- Tinf2 (Terf1 (TRF1)-interacting nuclear factor 2): (TS22, RT-PCR) PMID:28437249; (TS26, RT-PCR) PMID:28437249; 4 more
- Tiprl: (TS28, knock-in reporter) PMID:24194600
- Tjp1: (TS28, RT-PCR) PMID:16520537; (TS28, RT-PCR) PMID:23616926; 10 more
- Tk1: (TS28, northern) PMID:9052931; (TS22, RNA in situ) PMID:14681479
- Tkt: (TS28, northern) PMID:8969223; (TS22, RNA in situ) PMID:14681479; 1 more
- Tlcd5: (TS28, knock-in reporter) PMID:24194600
- Tldc2: (TS28, RT-PCR) PMID:26668325
- Tle1: (TS22, RNA in situ) PMID:14681479
- Tle2: (TS28, northern) PMID:11486032; (TS23, RNA in situ) PMID:21267068
- Tle3: (TS20, RNA in situ) PMID:8989517; (TS22, RNA in situ) PMID:14681479
- Tle4: (TS23, RNA in situ) PMID:21267068; (TS22, RNA in situ) PMID:8892234; 1 more
- Tle5: (TS23, RNA in situ) PMID:21267068; (TS22, RNA in situ) PMID:14681479; 2 more
- Tle6: (TS28, northern) PMID:11486032
- Tlk1: (TS28, knock-in reporter) PMID:24194600
- Tlk2: (TS28, northern) PMID:10455159
- Tlnrd1: (TS28, northern) PMID:11247670
- Tlr2: (TS28, knock-in reporter) PMID:24194600; (TS28, RT-PCR)
- Tlr4: (TS28, knock-in reporter) PMID:24194600
- Tm4sf4: (TS28, knock-in reporter) PMID:24194600
- Tm9sf1: (TS28, western) PMID:38719197
- Tm9sf2: (TS28, western) PMID:38719197; (TS28, northern) PMID:12433684
- Tm9sf3: (TS28, western) PMID:38719197
- Tm9sf4: (TS28, western) PMID:38719197
- Tmcc3: (TS22, RNA in situ) PMID:27697108
- Tmco6 (transmembrane and coiled-coil domains 6): (TS28, knock-in reporter) PMID:24194600
- Tmed10: (TS28, knock-in reporter) PMID:24194600
- Tmed2: (TS28, RT-PCR) PMID:36627242
- Tmed3: (TS28, knock-in reporter) PMID:24194600
- Tmeff1: (TS22, RNA in situ) PMID:14681479
- Tmem100: (TS20, RNA in situ); (TS27, RNA in situ); 2 more
- Tmem106b: (TS28, knock-in reporter) PMID:24194600
- Tmem114: (TS28, RT-PCR) PMID:21276448
- Tmem116: (TS28, RT-PCR) PMID:34789718
- Tmem119: (TS28, knock-in reporter) PMID:24194600; (TS28, northern) PMID:20025746
- Tmem129: (TS28, knock-in reporter) PMID:24194600
- Tmem131l: (TS22, RNA in situ) PMID:17953485; (TS22, RNA in situ) PMID:14681479
- Tmem132a: (TS28, knock-in reporter) PMID:24194600
- Tmem138: (TS28, knock-in reporter) PMID:24194600
- Tmem147: (TS21, RNA in situ)
- Tmem14a: (TS28, knock-in reporter) PMID:24194600
- Tmem14c: (TS28, RT-PCR) PMID:25157825; (TS28, northern) PMID:25157825
- Tmem151b: (TS28, knock-in reporter) PMID:24194600
- Tmem158: (TS28, RT-PCR) PMID:16964279
- Tmem161b: (TS28, knock-in reporter) PMID:24194600
- Tmem174 (transmembrane protein 174): (TS28, knock-in reporter) PMID:24194600
- Tmem176a: (TS28, RNA in situ); (TS26, RNA in situ)
- Tmem176b: (TS22, RNA in situ) PMID:14681479; (TS28, northern) PMID:16814752
- Tmem184a: (TS28, RT-PCR) PMID:17616727
- Tmem184b: (TS28, knock-in reporter) PMID:24194600
- Tmem208: (TS28, RT-PCR) PMID:15537664
- Tmem222: (TS24, RNA in situ) PMID:15226823; (TS28, knock-in reporter) PMID:24194600
- Tmem235: (TS28, RT-PCR) PMID:21276448
- Tmem248: (TS28, knock-in reporter) PMID:24194600
- Tmem254: (TS23, RNA in situ) PMID:21267068
- Tmem255a: (TS21, RNA in situ)
- Tmem258: (TS28, RT-PCR) PMID:15967598
- Tmem26: (TS28, RT-PCR) PMID:21980401
- Tmem43: (TS28, knock-in reporter) PMID:24194600
- Tmem45a: (TS21, RNA in situ)
- Tmem47: (TS27, northern) PMID:17195181; (TS28, northern) PMID:17195181
- Tmem50b: (TS28, RT-PCR) PMID:12466854; (TS28, RT-PCR) PMID:18541381; 2 more
- Tmem51: (TS28, knock-in reporter) PMID:24194600
- Tmem52b: (TS23, RNA in situ) PMID:21267068
- Tmem59l: (TS28, RNA in situ); (TS23, RNA in situ)
- Tmem61: (TS28, RT-PCR) PMID:29716997; (TS27, RT-PCR) PMID:29716997; 1 more
- Tmem67: (TS26, RT-PCR) PMID:20843830
- Tmem70: (TS23, RNA in situ) PMID:21267068
- Tmem72: (TS23, RNA in situ)
- Tmem79 (transmembrane protein 79): (TS28, knock-in reporter) PMID:24194600
- Tmem86b (transmembrane protein 86B): (TS28, knock-in reporter) PMID:24194600
- Tmem97: (TS28, knock-in reporter) PMID:24194600
- Tmod2: (TS28, knock-in reporter) PMID:24194600
- Tmod3: (TS22, RNA in situ) PMID:14681479; (TS26, RNA in situ)
- Tmpo: (TS28, RT-PCR); (TS22, RNA in situ) PMID:14681479; 1 more
- Tmprss11e: (TS28, RT-PCR) PMID:16428450
- Tmprss13: (TS28, RT-PCR)
- Tmprss15: (TS22, RNA in situ) PMID:12466854
- Tmprss2: (TS28, RT-PCR) PMID:16428450; (TS28, RT-PCR) PMID:12466854; 5 more
- Tmprss3: (TS22, RNA in situ) PMID:12466854; (TS28, RT-PCR) PMID:16428450; 1 more
- Tmprss4: (TS28, RT-PCR) PMID:16428450
- Tmprss6: (TS28, RNA in situ) PMID:12744720; (TS28, RT-PCR) PMID:12744720
- Tmsb10: (TS21, RT-PCR) PMID:9067931; (TS28, RT-PCR) PMID:19233202; 1 more
- Tmsb15a: (TS28, RT-PCR) PMID:19233202
- Tmsb15b1: (TS28, RT-PCR) PMID:19233202
- Tmsb15b2: (TS28, RT-PCR) PMID:19233202
- Tmsb15l: (TS28, RT-PCR) PMID:19233202
- Tmsb4x: (TS28, RT-PCR) PMID:19233202
- Tmt1b: (TS23, RNA in situ); (TS28, RNA in situ); 1 more
- Tmtc3: (TS28, knock-in reporter) PMID:24194600
- Tmtc4: (TS28, knock-in reporter) PMID:24194600
- Tmub2: (TS28, knock-in reporter) PMID:24194600
- Tmx2: (TS28, knock-in reporter) PMID:24194600
- Tnc: (TS28, northern) PMID:1703162; (TS28, northern) PMID:1717349; 7 more
- Tnf: (TS28, RT-PCR) PMID:20861081; (TS28, RT-PCR); 1 more
- Tnfaip2: (TS26, RNA in situ) PMID:8106408
- Tnfrsf11b: (TS28, northern) PMID:9108485
- Tnfrsf12a: (TS27, northern) PMID:10551889; (TS28, northern) PMID:10551889
- Tnfrsf17: (TS28, knock-in reporter) PMID:24194600

Identifier: EMAPA:17373
Parent terms: is a organ; part of urinary system
Child terms with annotated genes: metanephric mesenchyme (1186); primitive collecting duct (1344); renal pelvis (372); renal cortex (2616); nephrogenic interstitium (152); early nephron (1143); renal calyx (293); renal capsule (71); renal medulla (803); cap mesenchyme (1049); pretubular aggregate (84); renal vesicle (193); comma-shaped body (168); ureteric trunk (1131); nephrogenic zone (1502); s-shaped body (370); capillary loop renal corpuscle (172); renal tubule (779); developing vasculature of metanephros (23); collecting duct (1425); stage IV immature nephron (847); mature nephron (862); renal interstitium (1299); renal capillary (44); renal small blood vessel (97); metanephros epithelium (205); metanephros glomerular epithelium (2); nephron (1231); renal corpuscle (32); metanephros parietal epithelium (45); metanephros visceral epithelium (140); mesenchyme of metanephros (269); renal lymphatic (6)
